PROPARACAINE
Homo sapiens, Probes & Drugs

Targets (20):
- SCN1A (sodium voltage-gated channel alpha subunit 1): biochemical pActivity 5.72
- SCN10A (sodium voltage-gated channel alpha subunit 10): inhibitor
- SCN3A (sodium voltage-gated channel alpha subunit 3): biochemical pActivity 5.72
- SCN5A (sodium voltage-gated channel alpha subunit 5): blocker; drug target
- SCN4A (sodium voltage-gated channel alpha subunit 4): blocker; drug target
- CYP1A2 (cytochrome P450 family 1 subfamily A member 2): biochemical pActivity 5.3
- SCN9A (sodium voltage-gated channel alpha subunit 9): blocker; drug target
- LEF: biochemical pActivity 5.5
- SIGMAR1 (sigma receptor chaperone 1): cellular pActivity 6.81
- MAOA (monoamine oxidase A): biochemical pActivity 4.96; cellular pActivity 5.75
- SCN8A (sodium voltage-gated channel alpha subunit 8): blocker; drug target
- SCN7A (sodium voltage-gated channel alpha subunit 7): blocker; drug target
- KCNH2 (potassium voltage-gated channel subfamily H member 2): biochemical pActivity 5.19
- AMPC: biochemical pActivity 6.2
- SCN2A (sodium voltage-gated channel alpha subunit 2): biochemical pActivity 5.72
- CYP3A4 (cytochrome P450 family 3 subfamily A member 4): biochemical pActivity 5.9
- HRH3 (histamine receptor H3): biochemical pActivity 5.89
- CYP2D6 (cytochrome P450 family 2 subfamily D member 6 (gene/pseudogene)): biochemical pActivity 5.2
- PTGS1 (prostaglandin-endoperoxide synthase 1): biochemical pActivity 6.12
- SCN11A (sodium voltage-gated channel alpha subunit 11): blocker; drug target
